folic acid-containing compound metabolic process
Xenopus laevis, Gene Ontology annotations

The chemical reactions and pathways involving a folic acid-containing compound, i.e. any of a group of heterocyclic compounds based on the pteroic acid skeleton conjugated with one or more L-glutamic acid or L-glutamate units.

Identifier: GO:0006760
Synonyms: folate and derivative metabolic process; folate and derivative metabolism; folate-containing compound metabolic process; folate-containing compound metabolism; folic acid and derivative metabolic process; folic acid and derivative metabolism
Parent terms: is a modified amino acid metabolic process; is a pteridine-containing compound metabolic process
Child terms with annotated genes: folic acid-containing compound biosynthetic process (11); folic acid-containing compound catabolic process (3); tetrahydrofolate metabolic process (13); folic acid metabolic process (1); tetrahydrofolylpolyglutamate metabolic process (1)
Aspect: biological process
Evidence codes: IEA electronic annotation

Genes annotated directly (2):
- mthfd2l.S (methylenetetrahydrofolate dehydrogenase (NADP+ dependent) 2 like S homeolog): acts upstream of or within, IEA
- mthfd2.L (methylenetetrahydrofolate dehydrogenase (NADP+ dependent) 2, methenyltetrahydrofolate cyclohydrolase L homeolog): acts upstream of or within, IEA

Further genes annotated to more specific terms (14):
aldh1l2.S, dhfr.L, shmt2.L, mthfd1.L, mthfd1l.L, aldh1l2.L, aldh1l1.L, shmt1.L, gch1.L, gch1.S, mthfr.L, fpgs.S, mthfr.S, shmt2.S
